Disease: axial spondylometaphyseal dysplasia
Species: Xenopus tropicalis
Database: Alliance of Genome Resources disease annotations
Description: A spondylometaphyseal dysplasia characterized by postnatal growth failure, metaphyseal changes of truncal-juxtatruncal bones, and retinal abnormalities that has material basis in homozygous or compound heterozygous mutation in the CFAP410 gene on chromosome 21q22.3.
Identifier: DOID:0112299
Synonyms: SMDAX; SMD, axial; spondylometaphyseal dysplasia, axial
Parent terms: is a autosomal recessive disease; is a spondylometaphyseal dysplasia
Evidence codes: IEA electronic annotation

Associated genes (1):
- cfap410 (cilia and flagella associated protein 410): implicated via orthology, IEA based on CFAP410 (Hsa)
